LRRD1
Homo sapiens, miEAA, NPInter mature

microRNAs (14):
- hsa-miR-1298-5p
- hsa-miR-138-2-3p
- hsa-miR-186-3p
- hsa-miR-326
- hsa-miR-330-3p
- hsa-miR-362-5p
- hsa-miR-365a-3p
- hsa-miR-365b-3p
- hsa-miR-452-3p
- hsa-miR-4676-3p
- hsa-miR-493-5p
- hsa-miR-500b-5p
- hsa-miR-532-3p
- hsa-miR-892c-3p
